Organism: Xenopus tropicalis
Source: Alliance of Genome Resources disease annotations
Evidence codes: IEA electronic annotation

Associated genes (1):
- mertk (MER proto-oncogene, tyrosine kinase): implicated via orthology, IEA based on MERTK (Hsa)

Disease: retinitis pigmentosa 38
A retinitis pigmentosa that has material basis in mutation in the MERTK gene on chromosome 2q13.
Identifier: DOID:0110367
Synonyms: progressive retinal atrophy, MERTK-related; ROD-CONE DYSTROPHY, CHILDHOOD-ONSET; RP38
Parent terms: is a autosomal recessive disease; is a retinitis pigmentosa
